Gene list: lithocholic
Species: Homo sapiens
Database: Harmonizome dataset GeneRIF Biological Term Annotations
Set type: biological term
Association: gene-biological term associations from literature-supported statements describing functions of genes
Measurement: association by literature curation

Genes (13):
- MAX (MYC associated transcriptional regulator X)
- CCND1 (cyclin D1)
- CYP3A4 (cytochrome P450 family 3 subfamily A member 4)
- JUN (Jun proto-oncogene, AP-1 transcription factor subunit)
- CAMP (cathelicidin antimicrobial peptide)
- MNT (MAX network transcriptional repressor)
- TP53 (tumor protein p53)
- MYC (MYC proto-oncogene, bHLH transcription factor)
- PLAUR (plasminogen activator, urokinase receptor)
- VDR (vitamin D receptor)
- MAPK1 (mitogen-activated protein kinase 1)
- MAPK3 (mitogen-activated protein kinase 3)
- NFKB1 (nuclear factor kappa B subunit 1)
